Organism: Bos taurus
Source: Gene Ontology annotations
Aspect: biological process
Evidence codes: IBA biological aspect of ancestor; IEA electronic annotation

Genes annotated directly (2):
- AMN (amnion associated transmembrane protein): involved in, IBA
- GSN (gelsolin): involved in, IEA

Further genes annotated to more specific terms (1):
EDNRA

GO term: renal protein absorption
A renal system process in which proteins are taken up from the collecting ducts, glomerulus and proximal and distal loops of the nephron. In non-mammalian species, absorption may occur in related structures (e.g. protein absorption is observed in nephrocytes in Drosophila, see PMID:23264686).
Identifier: GO:0097017
Parent terms: is a renal absorption
Child terms with annotated genes: renal albumin absorption (1)
